Organism: Homo sapiens
Source: Alliance of Genome Resources disease annotations
Evidence codes: IAGP association of genotype and phenotype

Associated genes (1):
- PDE11A (phosphodiesterase 11A): implicated, IAGP

Disease: primary pigmented nodular adrenocortical disease 2
A primary pigmented nodular adrenocortical disease that has material basis in heterozygous mutation in the PDE11A gene on chromosome 2q31.2.
Identifier: DOID:0070547
Synonyms: adrenal Cushing syndrome, due to PPNAD2; Pigmented Micronodular Adrenocortical Disease, Primary, 2; PPNAD2
Parent terms: is a autosomal dominant disease; is a primary pigmented nodular adrenocortical disease
